Organism: Homo sapiens
Source: Enrichr library Jensen COMPARTMENTS
Set type: proteins located in a subcellular compartment
Resource: http://compartments.jensenlab.org/

Genes (11):
- ESRRB (estrogen related receptor beta)
- FLCN (folliculin)
- FNIP1 (folliculin interacting protein 1)
- FNIP2 (folliculin interacting protein 2)
- RPS6KB1 (ribosomal protein S6 kinase B1)
- RRAGA (Ras related GTP binding A)
- RRAGB (Ras related GTP binding B)
- RRAGC (Ras related GTP binding C)
- STK11 (serine/threonine kinase 11)
- TFE3 (transcription factor binding to IGHM enhancer 3)
- TSC2 (TSC complex subunit 2)

Gene list: Lst4-Lst7 complex
